# ARP4

Organism: Saccharomyces cerevisiae
Source: YeastEnrichr library PPI Hubs BioGRID 2018
Set type: interaction partners of the named gene

Genes (55):
- SPT10 (Spt10p)
- HHT2 (histone H3)
- BDF1 (chromatin-binding protein BDF1)
- RVB1 (RuvB family ATP-dependent DNA helicase pontin)
- ORC1 (origin recognition complex subunit 1)
- IES4 (Ies4p)
- IES3 (Ies3p)
- YAP1 (DNA-binding transcription factor YAP1)
- IES5 (Ies5p)
- TAF14 (TATA-binding protein-associated factor TAF14)
- DHH1 (DExD/H-box ATP-dependent RNA helicase DHH1)
- INO80 (chromatin-remodeling ATPase INO80)
- NHP10 (Nhp10p)
- HTA2 (histone H2A)
- SWC5 (Swc5p)
- EAF3 (Eaf3p)
- VPS72 (Vps72p)
- HTB1 (histone H2B)
- MEC1 (protein kinase MEC1)
- DSN1 (MIND complex subunit DSN1)
- SIZ1 (SUMO ligase SIZ1)
- SWC4 (Swc4p)
- EAF7 (Eaf7p)
- GFA1 (glutamine--fructose-6-phosphate transaminase (isomerizing) GFA1)
- HHF1 (histone H4)
- MOT1 (DNA-binding ATPase)
- RCK1 (putative serine/threonine protein kinase RCK1)
- ACT1 (actin)
- RVB2 (RuvB family ATP-dependent DNA helicase reptin)
- ESA1 (NuA4 histone acetyltransferase complex catalytic subunit ESA1)
- IES1 (Ies1p)
- EAF6 (Eaf6p)
- VPS71 (Vps71p)
- HTA1 (histone H2A)
- EAF5 (Eaf5p)
- ARP5 (actin-related protein ARP5)
- YAF9 (YEATS domain-containing protein YAF9)
- SWC7 (Swc7p)
- EAF1 (Eaf1p)
- TRA1 (histone acetyltransferase TRA1)
- SWR1 (chromatin-remodeling protein SWR1)
- SPT21 (Spt21p)
- YNG2 (histone acetyltransferase YNG2)
- EPL1 (Epl1p)
- HHT1 (histone H3)
- HAP2 (transcription activator HAP2)
- ARP8 (Arp8p)
- HTZ1 (histone H2AZ)
- IES6 (Ies6p)
- SWI5 (DNA-binding transcription factor SWI5)
- SBP1 (Sbp1p)
- HHO1 (histone H1)
- SWC3 (Swc3p)
- NAB2 (mRNA-binding protein NAB2)
- SAP185 (Sap185p)
